Organism: Homo sapiens
Source: DGIdb

Targets (8):
- EHMT2 (euchromatic histone lysine methyltransferase 2): DTC
- GRIA1 (glutamate ionotropic receptor AMPA type subunit 1): inhibitor; GuideToPharmacology
- CYP2C19 (cytochrome P450 family 2 subfamily C member 19): DTC
- CYP2C9 (cytochrome P450 family 2 subfamily C member 9): DTC
- GRIA3 (glutamate ionotropic receptor AMPA type subunit 3): inhibitor; GuideToPharmacology
- GRIA4 (glutamate ionotropic receptor AMPA type subunit 4): inhibitor; GuideToPharmacology
- CYP3A4 (cytochrome P450 family 3 subfamily A member 4): DTC
- GRIA2 (glutamate ionotropic receptor AMPA type subunit 2): inhibitor; GuideToPharmacology

Compound: GYKI53784
